# regulation of neural precursor cell proliferation (GO:2000177)

Organism: Danio rerio
Source: FishEnrichr library GO Biological Process GeneRIF Predicted zscore
Set type: genes predicted for the term from their co-expression with genes already linked to it

Genes (105):
- alcamb (activated leukocyte cell adhesion molecule b)
- arf1 (ARF GTPase 1)
- ascl1a (achaete-scute family bHLH transcription factor 1a)
- ascl1b (achaete-scute family bHLH transcription factor 1b)
- boc (BOC cell adhesion associated, oncogene regulated)
- carm1 (coactivator associated arginine methyltransferase 1)
- ccndx (cyclin Dx)
- cdh2 (cadherin 2, type 1, N-cadherin (neuronal))
- cdk1 (cyclin dependent kinase 1)
- cdkn1ca (cyclin dependent kinase inhibitor 1Ca)
- cdx4 (caudal type homeobox 4)
- col18a1a (collagen type XVIII alpha 1 chain a)
- col4a6 (collagen, type IV, alpha 6)
- crabp2a (cellular retinoic acid binding protein 2, a)
- crabp2b (cellular retinoic acid binding protein 2, b)
- cyp26c1 (cytochrome P450 family 26 subfamily C member 1)
- cyp2aa9 (cytochrome P450, family 2, subfamily AA, polypeptide 9)
- dbx1b (developing brain homeobox 1b)
- dla (deltaA)
- dld (deltaD)
- dpy30 (dpy-30 histone methyltransferase complex regulatory subunit)
- e2f7 (E2F transcription factor 7)
- efnb2b (ephrin B2b)
- ewsr1a (EWS RNA binding protein 1a)
- fezf2 (FEZ family zinc finger 2)
- fgf8a (fibroblast growth factor 8a)
- foxc1a (forkhead box C1a)
- frem1b (Fras1 related extracellular matrix 1b)
- fzd7a (frizzled class receptor 7a)
- gar1 (GAR1 ribonucleoprotein)
- gbx2 (gastrulation brain homeobox 2)
- gli1 (GLI family zinc finger 1)
- gli2a (GLI family zinc finger 2a)
- gli2b (GLI family zinc finger 2b)
- greb1 (growth regulating estrogen receptor binding 1)
- her12 (hairy-related 12)
- her2 (hairy-related 2)
- her8a (hairy-related 8a)
- hes3 (hes family bHLH transcription factor 3)
- hes6 (hes family bHLH transcription factor 6)
- hmx1 (H6 family homeobox 1)
- hoxb1a (homeobox B1a)
- hoxb4a (homeobox B4a)
- hoxb8a (homeobox B8a)
- hoxc9a (homeobox C9a)
- hoxd4a (homeobox D4a)
- id1 (inhibitor of DNA binding 1, HLH protein)
- igf2bp1 (insulin like growth factor 2 mRNA binding protein 1)
- isl2a (ISL LIM homeobox 2a)
- jam3b (junctional adhesion molecule 3b)
- lama1 (laminin subunit alpha 1)
- lamb1a (laminin subunit beta 1a)
- mdka (midkine a)
- meis3 (myeloid ecotropic viral integration site 3)
- meox1 (mesenchyme homeobox 1)
- msgn1 (mesogenin 1)
- myf5 (myogenic factor 5)
- naca (nascent polypeptide associated complex subunit alpha)
- neurog1 (neurogenin 1)
- nkx2.7 (NK2 transcription factor related 7)
- nkx6-1 (NK6 homeobox 1)
- nkx6-2 (NK6 homeobox 2)
- nog1 (noggin 1)
- notch3 (notch receptor 3)
- olig4 (oligodendrocyte transcription factor 4)
- otpb (orthopedia homeobox b)
- otx2a (orthodenticle homeobox 2a)
- otx2b (orthodenticle homeobox 2b)
- pax3a (paired box 3a)
- pax3b (paired box 3b)
- pax6b (paired box 6b)
- pbx4 (pre-B-cell leukemia transcription factor 4)
- pes1 (pescadillo ribosomal biogenesis factor 1)
- pitx3 (paired-like homeodomain 3)
- plod1a (procollagen-lysine, 2-oxoglutarate 5-dioxygenase 1a)
- ptmab (prothymosin alpha b)
- qkia (QKI, KH domain containing, RNA binding a)
- rax (retina and anterior neural fold homeobox)
- robo4 (roundabout, axon guidance receptor, homolog 4 (Drosophila))
- rpl36 (ribosomal protein L36)
- rps19 (ribosomal protein S19)
- sae1 (SUMO1 activating enzyme subunit 1)
- sec31a (SEC31 homolog A, COPII coat complex component)
- selenoh (selenoprotein H)
- selenon (selenoprotein N)
- serpinh1b (serpin peptidase inhibitor, clade H (heat shock protein 47), member 1b)
- six3b (SIX homeobox 3b)
- smad1 (SMAD family member 1)
- smo (smoothened, frizzled class receptor)
- snai1b (snail family zinc finger 1b)
- sox11a (SRY-box transcription factor 11a)
- sox2 (SRY-box transcription factor 2)
- sox9b (SRY-box transcription factor 9b)
- tbx2a (T-box transcription factor 2a)
- tfap2a (transcription factor AP-2 alpha)
- tfap2c (transcription factor AP-2 gamma (activating enhancer binding protein 2 gamma))
- tnnt2c (troponin T2c, cardiac)
- tnnt3a (troponin T type 3a (skeletal, fast))
- vsx2 (visual system homeobox 2)
- wnt1 (wingless-type MMTV integration site family, member 1)
- wnt5b (wingless-type MMTV integration site family, member 5b)
- yap1 (Yes1 associated transcriptional regulator)
- ybx1 (Y box binding protein 1)
- zbtb16a (zinc finger and BTB domain containing 16a)
- zeb1b (zinc finger E-box binding homeobox 1b)
